Organism: Homo sapiens
Source: UniBind robust binding sites (part 6 of 6)
Method: ChIP-seq peaks with a well-placed motif match, within 1000 bases of a transcription start site; from most of the collection's experiments

Genes with a site, most supported first, continued:
AC021192.1, AC104063.1, SLC10A6, C4orf36, ABCG2, HERC5, PYURF, PIGY, PIGY-DT, HERC3, FAM13A, GPRIN3, LOC105377329, MMRN1, AC105445.1, SMARCAD1, SMARCAD1-DT, RAP1GDS1, ENSG00000214559, ENSG00000289532, RPL21P48, ENSG00000251523, EIF4E, AC019131.1, METAP1,
MTTP, DNAJB14, H2AZ1, ENSG00000245322, MIR1255A, PPP3CA-DT, RN7SL728P, RPL21P49, MANBA, CISD2, SLC9B2, BDH2, CENPE, CXXC4-AS1, ARHGEF38, ENSG00000250522, GSTCD, INTS12, LEF1, LEF1-AS1, SEC24B, SEC24B-AS1, PLA2G12A, GAR1, GAR1-DT,
ENSG00000288913, PITX2, ENSG00000249519, ENSG00000251312, LOC105377366, ENSG00000288685, LINC02945, FAM241A, ENSG00000243280, ZGRF1, LARP7, ANK2, ARSJ, METTL14, METTL14-DT, SEC24D, SYNPO2, USP53, ENSG00000178636, ARLN, GTF2IP12, ENSG00000291203, PDE5A, MAD2L1, ENSG00000250938,
EXOSC9, AC053545.1, BBS12, ENSG00000224786, LINC01091, ANKRD50, INTU, PLK4, PGRMC2, LINC02615, AC131956.2, LINC00499, ELF2, ENSG00000288785, RAB33B, RAB33B-AS1, AC112236.2, MAML3, CLGN, ENSG00000249661, SMARCA5, ENSG00000245112, ANAPC10, ABCE1, ENSG00000285713,
SLC10A7, ENSG00000288998, EDNRA, ENSG00000280219, ENSG00000251482, RNU6-1230P, RPS3A, SH3D19, FHIP1A-DT, GATB, FBXW7, MIR4453HG, MIR4453, TMEM154, AC106865.2, TLR2, DCHS2, PLRG1, MAP9, PDGFC, ENSG00000250622, AC093817.2, RXFP1, PSME2P3, RAPGEF2,
FSTL5, ENSG00000270960, FAM218A, AC106872.9, TMEM192, KLHL2, DDX60L, ENSG00000249623, ENSG00000279384, ENSG00000289249, CLCN3, ENSG00000229204, ENSG00000290017, SAP30, SAP30-DT, MIR4276, WDR17, ENSG00000289520, LOC105377557, NEIL3, AC104803.1, TEMN3-AS1, RN7SKP13, CDKN2AIP, ENSG00000250726,
LINC02363, AC099343.2, MIR3945, SNX25, CFAP97, UFSP2, CFAP96, CCDC110, ENSG00000249679, SORBS2-AS1, TRIML2, FAUP3, FRG1, FRG1-DT, SDHA, CCDC127, ENSG00000260774, ENSG00000286001, ENSG00000248925, PDCD6, PDCD6-AHRR, AHRR, EXOC3, ENSG00000221990, SLC9A3-OT1,
ENSG00000225138, CEP72, ENSG00000249650, AC026740.1, AC122719.3, MIR6075, MRPL36, ENSG00000249116, LOC124901165, AC010634.1, ICE1, ICE1-DT, NSUN2, SRD5A1, MIR4278, MTRR, FASTKD3, LINC02226, MIR4458HG, AC091965.1, LOC100419318, ENSG00000279450, ENSG00000251196, DAP, DAP-DT,
ENSG00000248145, DNAH5, OTULINL, OTULIN, OTULIN-DT, ENSG00000250247, BASP1, BASP1-AS1, AC026785.3, LINC02223, CDH18, GOLPH3, ENSG00000272086, MTMR12, LOC124900637, TARS1, ENSG00000249572, LOC124900957, RAI14, RAD1, BRIX1, AGXT2, ENSG00000250886, NADK2, NIPBL,
NIPBL-DT, CPLANE1, CPLANE1-AS1, NUP155, ENSG00000248461, EGFLAM, EGFLAM-AS2, EGFLAM-AS1, PRKAA1, ENSG00000288911, RIMOC1, FBXO4, AC008875.3, AC008875.1, ANXA2R, ENSG00000177738, CCL28, TMEM267, AC114956.3, PAIP1, RPS10P12, PELO, ITGA1, ENSG00000288539, ENSG00000287367,
ENSG00000249843, MIR449A, CCNO, CCNO-DT, SLC38A9, RNA5SP185, RAB3C, ELOVL7, SMIM15, ENSG00000251279, ENSG00000288936, ZSWIM6, LOC105378998, ENSG00000236068, SREK1IP1, ENSG00000248288, ERBIN, ENSG00000248846, TILRLS, AK6, RAD17, TAF9, OCLN, BDP1, MRPS27,
AC093278.2, TNPO1, FCHO2, ENSG00000272081, LOC340090, FOXD1, ENSG00000251604, BTF3, ENSG00000272525, ANKRA2, UTP15, AC116337.4, ANKRD31, HMGCR, AC008897.2, AGGF1, ENSG00000285000, TBCA, SCAMP1, SCAMP1-AS1, LHFPL2, HOMER1, SERINC5, ENSG00000288741, ZFYVE16,
ENSG00000289317, MSH3, DHFR, ZCCHC9, CKMT2-AS1, SSBP2, ENSG00000214857, ATG10, ENSG00000205464, FTH1P9, COX7C, RN7SKP34, RASA1, AC114971.1, ENSG00000289184, TMEM161B, TMEM161B-DT, ENSG00000245526, AC008525.2, MEF2C, MIR3660, CETN3, CETN3-AS1, LYSMD3, NR2F1,
ENSG00000287180, POU5F2, AC108102.1, ARB2A, ARB2A-DT, SLF1, KIAA0825, GPR150, RHOBTB3, GGCTP1, MIR583HG, RNU6-524P, AC099509.2, RGMB, RGMB-AS1, FAM174A, FAM174A-DT, LOC105379104, PAM, MACIR, EFNA5, FBXL17, ENSG00000286503, MAN2A1, TSLP,
STARD4, STARD4-AS1, REEP5, TSSK1B, SEMA6A, LOC107986375, LOC124900192, DMXL1, ENSG00000249494, HSD17B4, PRR16, LINC02201, SNX2, CSNK1G3, ENSG00000288766, SLC12A2, SLC12A2-DT, RAPGEF6, SLC22A5, MIR3936HG, ENSG00000197536, ENSG00000283782, LINC02863, IL13, KIF3A,
GDF9, UQCRQ, ZCCHC10, ENSG00000287054, TCF7, SKP1, ENSG00000279469, ENSG00000250564, LINC01843, JADE2, RNU6-1311P, PCBD2, ENSG00000279799, MTND4P12, MTND5P11, ENSG00000263963, MACROH2A1, AC026691.1, TIFAB-AS1, CXCL14, SLC25A48, AC034206.1, TGFBI, SMAD5, HNRNPA0,
RNU6-1148P, NME5, ENSG00000120709, KDM3B, REEP2, ENSG00000289267, CTNNA1, CTNNA1-AS1, ENSG00000280987, SNHG4, MATR3, PROB1, SPATA24, RNU5B-4P, UBE2D2, CXXC5-AS1, NRG2, PURA, LOC124900193, PFDN1, ANKHD1, ANKHD1-DT, ANKHD1-EIF4EBP3, SRA1, TMCO6,
IK, NDUFA2, MIR3655, WDR55, HARS2, HARS1, VTRNA1-3, PCDHA4, ENSG00000288892, PCDHB2, SLC25A2, PCDHGB7, PCDHGC4, DIAPH1-AS1, ENSG00000228737, RELL2, HDAC3, FCHSD1, ENSG00000287726, DELE1, RNF14, GNPDA1, FGF1, ENSG00000236714, ARHGAP26,
NR3C1, ENSG00000249881, GRXCR2, RBM27, RBM27-POU4F3, TCERG1, AC010251.1, DPYSL3, C5orf46, MARCOL, SH3TC2, MIR584, SH3TC2-DT, RNU6-588P, PPARGC1B, HMGXB3, TIGD6, ENSG00000241907, CAMK2A, ENSG00000254333, NDST1, RBM22, CCDC69, GLRA1, GALNT10,
AC008625.1, SAP30L, SAP30L-AS1, AC026688.2, MIR378H, CNOT8, HAVCR1, ENSG00000253653, ADAM19, THG1L, CLINT1, LINC02227, AC134043.2, LINC01932, LINC01847, ZBED8, SLU7, LINC02159, CCNG1, ENSG00000254186, MAT2B, LOC102546299, RNU6-209P, LOC101927908, AC091820.2,
ENSG00000253978, SPDL1, DOCK2, FOXI1, NPM1, FBXW11, ENSG00000288799, UBTD2, ENSG00000253445, DUSP1, AC008429.3, RPL26L1, RPL26L1-AS1, CREBRF, STC2, ENSG00000253428, NSG2, LINC01411, AC091393.2, SFXN1, CEP192P1, AC139493.2, SIMC1, KIAA1191, NOP16,
HIGD2A, RNF44, RN7SL684P, GPRIN1, TSPAN17, UIMC1, NSD1, RAB24, PRELID1, MXD3, LMAN2, RGS14, DBN1, ENSG00000248996, PDLIM7, DDX41, FAM193B, ENSG00000272459, AACSP1, ENSG00000253617, MGAT4B, SQSTM1, CNOT6, ENSG00000280161, HEIH,
LINC00847, LINC01962, SNORD96A, IRF4, EXOC2, ENSG00000271727, FOXC1, SERPINB6, LINC01011, RIPK1, ENSG00000272277, TUBB2A, PSMG4, AL445309.1, SLC22A23, PXDC1, FAM50B, ENSG00000216657, PRP4K, AL138831.1, ECI2, ECI2-DT, AL136309.4, RPP40, LYRM4-AS1,
PPP1R3G, F13A1, AL031123.5, AL136361.1, ENSG00000219986, AL355336.1, ENSG00000287002, SSR1, ENSG00000219375, ENSG00000219993, DSP-AS1, BMP6, TXNDC5, BLOC1S5, BLOC1S5-TXNDC5, SLC35B3, GCNT2, GCNT2P1, SMIM13, ENSG00000290062, AL445430.2, TMEM170B, AL022724.3, AL022724.2, GFOD1,
RANBP9, RPL6P17, 5S_rRNA, ENSG00000287626, KIF13A, ENSG00000283408, AL512380.2, NRSN1, DCDC2, MRS2, ALDH5A1, LINC02828, GMNN, AL160400.1, CMAHP, CARMIL1, H2BP5, TRIM38, H1-1, ENSG00000224447, H3C1, H4C2, H4C3, H2BC5, ENSG00000289117,
ENSG00000291338, H4C4, H3C4, H4C5, H2BC8, H2AC8, H3C6, H1-3, H2AC10P, H2BC10, ENSG00000290789, H4C8, ENSG00000289447, HCG11, H2BC11, ZNF391, AL021918.3, LINC01012, H4C11, H3C11, RNU7-26P, ZNF165, ZSCAN16, ZKSCAN8, PGBD1,
ZKSCAN3, ZSCAN23, ENSG00000286819, Z98745.2, LINC01623, RN7SL471P, HCG15, OR2I1, GABBR1, AL645939.4, AL645939.5, ENSG00000270896, HLA-H, ENSG00000230521, ENSG00000227262, HLA-K, POLR1H, POLR1HASP, ENSG00000278773, PPP1R11, TRIM31, TRIM40, TRIM26, ENSG00000288805, HLA-E,
PPP1R18, NRM, FLOT1, ENSG00000272273, HCG20, ENSG00000237775, GTF2H4, ENSG00000288473, HCG27, AL662844.4, HLA-C, ENSG00000288813, MICA, ENSG00000288587, ENSG00000256851, NFKBIL1, ATP6V1G2, ATP6V1G2-DDX39B, LTA, ENSG00000289406, APOM, BAG6, CSNK2B, GPANK1, ENSG00000263020,
LY6G5C, ABHD16A, DDAH2, VARS1, LSM2, SNORD52, C2, EHMT2, WHR1, DXO, ATF6B, PRRT1, PPT2, PPT2-EGFL8, LOC100507547, ENSG00000285085, RNF5, AGPAT1, AL662884.1, GPSM3, NOTCH4, HLA-DRB1, HLA-DOB, LINC03219, ENSG00000289559,
HLA-DMB, BRD2, AL645941.1, AL645941.3, MIR219A1, RING1, ENSG00000288751, HCG25, ENSG00000289975, DAXX, KIFC1, PHF1, SYNGAP1, ITPR3, SMIM29, SMIM29-AS1, NUDT3, ATP6V1FP1, ANKS1A, SCUBE3, ZNF76, FANCE, RPL10A, STK38, SRSF3,
CDKN1A, DINOL, PPIL1, C6orf89, FGD2, PIM1, MDGA1, ZFAND3-DT, GLO1, LOC100128655, NFYA, OARD1, TREM1, LINC01276, ENSG00000124593, PRICKLE4, TOMM6, BYSL, MED20, ENSG00000288721, CCND3, TAF8, TRERF1, ATP6V0CP3, BICRAL,
RPL7L1, PEX39, CNPY3, ENSG00000287825, KLHDC3, MEA1, RRP36, AL136304.1, MRPL2, KLC4, TTBK1, ABCC10, DLK2, VEGFA, LINC03040, DRC5, AARS2, SUPT3H, RUNX2, ENPP5, CYP39A1, SLC25A27, ADGRF5, ADGRF4, AL356421.2,
CENPQ, MMUT, MCM3, TRAM2, TRAM2-AS1, ENSG00000216775, LOC730101, TMEM14A, LOC128092246, ELOVL5, GCLC, LINC01564, LRRC1, LRRC1-DT, ENSG00000231441, KIAA1586, ENSG00000289911, AL135905.1, LOC128125822, RNU6-411P, LINC00472, KHDC1-AS1, ENSG00000243501, ENSG00000226840, ENSG00000290002,
DDX43, OOEP, SLC17A5, CD109-AS1, COX7A2, FILIP1, SENP6, ENSG00000217488, MYO6, ENSG00000230309, IRAK1BP1, LCAL1, LCA5, AL391840.3, TTK, BCKDHB, LINC02542, UBE3D, PGM3, RWDD2A, CEP162, LOC100421093, ENSG00000271793, RN7SKP209, ZNF292,
LOC124901355, ENSG00000213204, CFAP206, AKIRIN2, RNGTT, ENSG00000280277, ENSG00000289931, RRAGD, ANKRD6, CASP8AP2, ENSG00000226455, MANEA, MANEA-DT, UFL1, ENSG00000233797, KLHL32, MMS22L, MIR2113HG, USP45, MCHR2, MCHR2-AS1, HACE1, ENSG00000271099, RPL21P65, RNU6-117P,
BEND3, SOBP, AFG1L, FOXO3, ARMC2, SESN1, CEP57L1, MICAL1, FIG4, AK9, ENSG00000217041, CDK19, AMD1, GTF3C6, SLC60A2, SLC60A2-DT, TRAF3IP2, TUBE1, FAM229B, ENSG00000237234, ENSG00000226440, ENSG00000281613, LINC02518, ENSG00000236347, MARCKS,
HDAC2, ENSG00000228624, ENSG00000287933, NT5DC1, LOC124901385, DSE, TSPYL4, TSPYL1, ENSG00000285446, TRAPPC3L, CALHM5, RWDD1, ENSG00000289304, VGLL2, ENSG00000287253, ENSG00000219703, DCBLD1, GOPC, NUS1, ENSG00000289372, MCM9, FAM184A, MAN1A1, AL078600.1, GJA1,
HSF2, SMPDL3A, HEY2, HEY2-AS1, HINT3, TRMT11, CENPW, L3MBTL3, SAMD3, AKAP7, LINC01013, ENSG00000280155, MOXD1, SNORD101, SGK1, ENSG00000213118, LINC03002, PDE7B, PDE7B-AS1, ENSG00000286646, IL22RA2, IFNGR1, ENSG00000226004, ENSG00000229922, HECA,
LOC102723690, ENSG00000272446, CITED2, LINC01625, ENSG00000229017, PEX3, ADAT2, RAB32, AL138916.1, ENSG00000289851, STXBP5, SASH1, TAB2, ENSG00000289045, KATNA1, PCMT1, LRP11-AS1, LRP11, RAET1E, ULBP1, ULBP3, MTHFD1L, AKAP12, ZBTB2, FBXO5,
AL080276.2, CNKSR3, LOC101928868, TIAM2, ARID1B, LOC115308161, ENSG00000218596, ZDHHC14, SYNJ2, TMEM181, ENSG00000218226, DYNLT1, EZR-AS1, AL627422.2, LINC02901, ENSG00000213076, RNU6-293P, RSPH3, TAGAP-AS1, LOC124901449, WTAP, IGF2R, LPAL2, LOC112267969, LOC102724087,
ENSG00000286805, PACRG, PRKN, AL445307.1, AL136225.1, Z97205.1, TBXT, PRR18, LOC107986669, SFT2D1, LOC100289495, RPS6KA2, RNASET2, ENSG00000249141, CCR6, DACT2, ENSG00000226445, PHF10, AL354892.1, AL596442.2, ENSG00000288970, PSMB1, TBP, PDGFA, PRKAR1B-AS1,
GET4, CYP2W1, AC091729.2, GPER1, CHLSN, ZFAND2A, ZFAND2A-DT, ELFN1-AS1, MAD1L1, NUDT1, MRM2, ENSG00000286192, SNX8, CHST12, IQCE, TTYH3, GNA12, SDK1, FOXK1, AC092428.1, RNF216P1, RBAK-RBAKDN, RBAKDN, WIPI2, ENSG00000188365,
AC093620.1, TNRC18, ENSG00000290091, RNF216-IT1, ENSG00000235944, ENSG00000291099, RNU6-218P, AC004895.1, FAM220A, SMIM10L3, GRID2IP, ZDHHC4, INTS15, LOC124901582, LOC107986763, ENSG00000244167, UMAD1, ENSG00000283549, PHF14, AC004160.1, TMEM106B, ETV1, CRPPA, ANKMY2, AGR2,
SP4, ENSG00000290069, RAPGEF5, IL6, TOMM7, ENSG00000286703, HYCC1, KLHL7, ENSG00000230658, GPNMB, MALSU1, ENSG00000227436, FAM221A, AC006026.3, PALS2, OSBPL3, NFE2L3, HNRNPA2B1, CBX3, HOXA1, ENSG00000276528, ENSG00000274396, ENSG00000274864, ENSG00000276771, ENSG00000277694,
HOXA5, HOXA-AS3, EVX1-AS, TAX1BP1, TAX1BP1-AS1, ENSG00000227014, FKBP14, PLEKHA8, AC007285.2, ZNRF2, NOD1, ENSG00000196295, ENSG00000281039, AVL9, ENSG00000237004, RPS29P14, DPY19L1, ENSG00000287249, SEPTIN7, SEPTIN7-DT, GPR141, ENSG00000290149, EPDR1, TRGVB, ENSG00000226212,
TRG-AS1, TRGV5P, TRGV5, TRGV3, TRGV2, TRGV1, CFAP144P1, VPS41, MPLKIP, SUGCT, INHBA, ENSG00000289403, C7orf25, AC005537.1, HECW1, STK17A, COA1, BLVRA, UBE2D4, DBNL, ENSG00000288746, MIR6838, YKT6, CAMK2B, TMED4,
AC004938.2, ZMIZ2, PPIA, H2AZ2, H2AZ2-DT, CCM2, FASTKD4, SEPTIN7P2, ENSG00000291208, AC004870.2, LINC02902, ABCA13, IKZF1, AC124014.1, DDC-AS1, LANCL2, ENSG00000223475, ENSG00000232727, BNIP3P42, ZNF138, AC073349.5, CCT6P1, LINC03006, CCT6A2P, VKORC1L1,
GUSB, ASL, LINC00174, LINC03011, ENSG00000289015, ENSG00000232546, GTF2IP4, SPDYE10, NSUN5, FZD9, TBL2, ABHD11, ENSG00000287815, GTF2I, PMS2P3, POR, MIR4651, RNU6-863P, ENSG00000228829, ENSG00000290730, SRRM3, YWHAG, ZP3, PHTF2, TMEM60,
AC003988.1, SEMA3C, ELAPOR2, DMTF1, DMTF1-AS1, CLDN12, ENSG00000273299, CDK14, FZD1, AKAP9, CYP51A1, CYP51A1-AS1, ANKIB1, KRIT1, ENSG00000285953, ENSG00000289027, FAM133B, CDK6, CDK6-AS1, SAMD9L, CALCR, ENSG00000231170, KPNA7, ARPC1A, ENSG00000284292,
LOC105375421, ARPC1B, PDAP1, BUD31, ZKSCAN5, ZBED8L, TMEM225B, ZSCAN25, CYP3A5, ZKSCAN1, COPS6, PVRIG, PILRB, PILRA, PPP1R35, PPP1R35-AS1, SPACDR, ENSG00000289760, NYAP1, AC092849.3, ENSG00000225807, AGFG2, PCOLCE-AS1, POP7, TRIM56,
VGF, NAT16, RPSAP46, PLOD3, ZNHIT1, ENSG00000280004, AC073517.1, POLR2J3-UPK3BL2, POLR2J3, RASA4, FAM185A, AC105052.5, FBXL13, ARMC10, PMPCB, PSMC2, ENSG00000235354, SRPK2, SYPL1, AC004917.1, LOC105375440, CCDC71L, PRKAR2B, ENSG00000243193, HBP1,
SLC26A4, ENSG00000233705, ZNF277-AS1, FOXP2, MDFIC, LINC01392, TES, ENSG00000279086, AC006159.1, CAPZA2, RNA5SP239, ENSG00000275359, ST7-OT4, ST7-AS1, ENSG00000277583, ENSG00000288635, ENSG00000273571, ENSG00000273596, ENSG00000275054, ENSG00000214684, LSM8, FAM3C, CADPS2, NDUFA5, POT1,
ENSG00000224897, LOC100420864, GRM8, ZNF800, ARF5, FSCN3, SND1, ENSG00000240790, MIR129-1, IMPDH1, RNA5SP242, RNA5SP243, ENSG00000244556, TNPO3, TPI1P2, STRIP2, NRF1, LOC105375501, ENSG00000290319, LINC03008, SSMEM1, CPA4, COPG2, AC234644.2, SLC35B4,
ENSG00000273297, AKR1B1, AGBL3, WDR91, ENSG00000290805, NUP205, STMP1, SLC13A4, TRIM24, ZC3HAV1L, ZC3HAV1, LUC7L2, FMC1, FMC1-LUC7L2, AC083880.1, HIPK2, TBXAS1, PARP12, KDM7A, KDM7A-DT, SLC37A3, MKRN1, DENND11, TRBV7-3, TRBJ2-1,
TRBJ2-2, TRBJ2-2P, TRBJ2-3, TRBJ2-4, TRBJ2-5, TRBJ2-6, TRBJ2-7, ENSG00000290099, CASP2, ENSG00000231840, CLCN1, ZYX, FAM131B-AS2, ENSG00000176510, TCAF1, ENSG00000270729, OR2Q1P, TPK1, ENSG00000286171, AC073140.2, RNY3, RNY1, GHET1, ZNF212, ZNF746,
ZNF862, ATP6V0E2, ATP6V0E2-AS1, ACTR3C, LRRC61, ENSG00000188707, ZNF775, KCNH2, NOS3, ABCB8, DRC11L, CHPF2, NUB1, WDR86, PRKAG2, ENSG00000239911, XRCC2, ENSG00000214106, PAXIP1, PAXIP1-DT, LOC105375587, INSIG1, INSIG1-DT, LOC105375594, CNPY1,
LOC389602, LOC124901789, NOM1, MIR153-2, NCAPG2, FAM87A, FBXO25, AC245187.1, AC245187.2, MIR4659A, MIR4659B, GS1-24F4.2, XKR5, ENSG00000289622, MFHAS1, ENSG00000253887, RP1L1, C8orf74, XKR6, MTMR9, AF131216.4, ENSG00000255144, DEFB134, FAM86B1, AC145124.1,
DLC1, SGCZ, TUSC3, CCT3P1, MICU3, ENSG00000289225, ENSG00000289145, PDGFRL, MTUS1-DT, FGL1, NAT1, CSGALNACT1-AS1, CSGALNACT1, INTS10, ATP6V1B2, RNA5SP257, BMP1, POLR3D, MIR320A, SLC39A14, PPP3CC, SORBS3, PDLIM2, CCAR2, EGR3,
AC105046.2, ENSG00000253125, PEBP4-AS1, RHOBTB2-AS1, TNFRSF10D, TNFRSF10A, TNFRSF10A-DT, ENTPD4, NKX3-1, STC1, MIR6876, KCTD9, CDCA2, DPYSL2, EPHX2, CLU, MIR6843, CCDC25, PBK, LOC100130612, MIR4287, PNOC, AC021678.2, MIR4288, KIF13B,
DUSP4, ENSG00000285601, LOC105379350, LOC107986935, LOC101929470, LINC02209, LEPROTL1, ENSG00000289334, GTF2E2, PPP2CB, TEX15, NRG1, RNF122, AF279873.3, AC124067.1, LINC01605, ZNF703, ERLIN2, LOC102723701, PLPBP, ADGRA2, BRF2, ENSG00000280064, EIF4EBP1, BAG4,
LSM1, AC016813.1, TACC1, ADAM9, TM2D2, RPL7AP80, SFRP1, ANK1, AP3M2, AC103724.3, SMIM19, ENSG00000253186, POTEA, ENSG00000290028, ENSG00000253330, SPIDR, CEBPD, UBE2V2, RNA5SP531, ENSG00000289275, ENSG00000233858, PCMTD1, ENSG00000228801, AC022034.4, LINC02984,
ATP6V1H, TCEA1, LYPLA1, LOC105375840, XKR4, TGS1, TMEM68, LYN, SNORA1B, CHCHD7, PLAG1, BPNT2, UBXN2B, SDCBP, AC105150.1, TOX-DT, TOX, CHD7, AC022182.1, AC120042.2, ARMC1, MTFR1, AC084082.1, SGK3, C8orf34,
LINC01603, ENSG00000213003, NCOA2, EYA1, MSC-AS1, RDH10, RPL7, RDH10-AS1, TMEM70, RPS3AP32, GDAP1, AC103952.1, CASC9, HNF4G, PKIA-AS1, TPD52, RN7SL41P, AC009812.1, RNU7-174P, LOC105375924, IMPA1, ZFAND1, E2F5, AC011773.1, ENSG00000260493,
ENSG00000258256, CA13, LINC02849, WWP1, WWP1-AS1, RNU6-925P, TMEM64, LOC124906712, LOC105375635, OTUD6B, OTUD6B-AS1, TRIQK, PDP1, MIR378D2HG, RPS4XP10, RAD54B, VIRMA, VIRMA-DT, INTS8, CCNE2, AC068189.1, MTERF3, PTDSS1, SDC2, MTDH,
AP002982.2, RPL30, ENSG00000288752, ENSG00000278914, OSR2, AC016877.3, VPS13B, VPS13B-DT, AC018442.2, POLR2K, SPAG1, RNF19A, ENSG00000253217, AP000424.2, ANKRD46, RPS20P23, SLEAR, NACA4P, AP001208.1, LOC124902079, UBR5, LOC101927245, ENSG00000250929, FZD6, LOC105369147,
CTHRC1, LRP12, ENSG00000253582, HMGB1P46, NUDCD1, ENY2, EBAG9, EBAG9UORF, SYBU, ENSG00000253434, RAD21, RAD21-AS1, MIR3610, MED30, EXT1, TNFRSF11B, RNU6-12P, AC068413.1, SACK1A, ENSG00000253258, ZHX1, FBXO32, RN7SKP155, FAM91A1, TMEM65,
TYW2, ZNF572, NSMCE2, WASHC5, LOC105375750, ENSG00000253438, PCAT2, MYC, MIR1207, AC100822.1, ENSG00000229140, GSDMC, LOC124902026, KCNQ3, TMEM71, PHF20L1, ST3GAL1, ENSG00000261220, ENSG00000289050, LOC124900268, AC083843.2, ENSG00000289405, KHDRBS3, AC040914.1, TRAPPC9,
CHRAC1, AGO2, ENSG00000280303, DENND3, SLC45A4, LINC00051, LY6K, THEM6, LNCOC1, RHPN1, RHPN1-AS1, MAFA, LOC100310756, MROH6, ENSG00000255050, PUF60, ENSG00000287222, NRBP2, PARP10, GRINA, SPATC1, EXOSC4, AC109322.1, ENSG00000290230, HGH1,
MROH1, ADCK5, CPSF1, AC233992.3, SLC39A4, ZFTRAF1, AC084125.1, KIFC2, TMEM276-ZFTRAF1, TMEM276, PPP1R16A, C8orf82, ZNF251, ZNF517, ZNF7, ZNF16, DOCK8, DOCK8-AS1, KANK1, DMRT2, SMARCA2, PUM3, ENSG00000289552, RFX3, ENSG00000232104,
ENSG00000288963, AL354977.2, SLC1A1, AK3, ECM1P1, MIR101-2, AL158147.1, JAK2, MTCO3P11, PDCD1LG2, AL162253.1, RIC1, INCR1, ERMP1, GLDC, KDM4C, AL596451.1, LURAP1L-AS1, ENSG00000288876, ZDHHC21, CER1, TTC39B, SNAPC3, RNU6-246P, BNC2,
CNTLN, SH3GL2, ACER2, AL391834.3, AL591222.1, HACD4, KLHL9, MIR31HG, ENSG00000235108, MTAP, ENSG00000264545, CDKN2A, CDKN2B-AS1, TUSC1, C9orf72, ENSG00000287551, ENSG00000239792, AL589642.2, APTX, DNAJA1, B4GALT1, B4GALT1-AS1, CHMP5, BAG1, PRSS3,
UBE2R2, UBE2R2-AS1, UBAP2, ENSG00000288949, RN7SKP114, DCAF12, NUDT2, KIF24, DNAI1, FAM219A, DCTN3, ENSG00000288583, AL589645.1, ENSG00000215199, PHF24, DNAJB5, DNAJB5-DT, LOC100420114, FANCG, STOML2, ATOSB, UNC13B, TESK1, ENSG00000288586, TPM2,
GBA2, RGP1, AL133410.2, NPR2, SPAG8, SPAAR, OR2AM1P, GLIPR2, GNE, RNU4-53P, PAX5, AL513165.1, TOMM5, ENSG00000256966, FRMPD1, RN7SKP171, TRMT10B, EXOSC3, RNU7-124P, SHB, ENSG00000255872, ENSG00000229511, LINC01410, LOC124906869, ZNG1E,
ZNF658, PIP5K1B, AL354794.1, TRPM3, ABHD17B, C9orf85, TMC1, RORB, TRPM6, CARNMT1, VPS13A, VPS13A-AS1, GNA14-AS1, CEP78, ENSG00000289440, RPS20P25, FRMD3-AS1, IDNK, RMI1, NTRK2, NAA35, GOLM1, C9orf153, ENSG00000270688, ISCA1,
ENSG00000235819, GAS1, SPIN1, LOC124902204, MIR4289, SECISBP2, ENSG00000285907, DIRAS2, IARS1, ASPN, MIR4670, ECM2, CARD19, ENSG00000289031, PTPDC1, PCAT7, AL807757.2, AL161729.2, PTCH1, ERCC6L2-AS1, ERCC6L2, RNU6-1160P, AL133477.3, HABP4, ZNF782,
MIR1302-8, TMOD1, TRMO, AL499604.1, ENSG00000277828, AL359710.1, NR4A3, STX17, ENSG00000255145, ERP44, INVS, TEX10, ZNF189, MRPL50, RNF20, PGAP4, LINC00587, SMC2, CT70, TMEM38B, ENSG00000232486, ELP1, ABITRAM, EPB41L4B, ECPAS,
GNG10, HSDL2, INIP, FAM225A, PRPF4, CDC26, POLE3, C9orf43, RGS3, ENSG00000237073, ENSG00000282897, TMEM268, ENSG00000230284, TNC, ENSG00000270917, PSMD5, RAB14, GSN-AS1, DAB2IP, TTLL11, RABGAP1, ENSG00000286718, STRBP, PSMB7, MIR181A2HG,
PPP6C, GAPVD1, ENSG00000229582, PBX3, ZBTB43, NIBAN2, CDK9, MIR3960, MIR2861, ENG, ST6GALNAC6, ST6GALNAC6-1, EEIG1, DNM1, URM1, ODF2, SET, ENSG00000234705, PKN3, ZDHHC12, ENSG00000223478, ENDOG, SH3GLB2, MIGA2, DOLPP1,
AL592211.2, PTPA, AL161785.2, ENSG00000179082, ENSG00000236146, ASB6, PTGES, UBE2V1P4, TOR1A, C9orf78, USP20, ENSG00000288956, GPR107, ENSG00000289226, NCS1, LOC128092248, NUP214, ENSG00000288727, PRRC2B, ENSG00000288841, POMT1, UCK1, NTNG2, AK8, SPACA9,
TSC1, GFI1B, MIR548AW, SNORD24, REXO4, AC002101.1, VAV2, BRD3OS, BRD3, WDR5, ENSG00000273249, BX649601.1, RXRA, MIR4669, ENSG00000232355, LOC105376314, PPP1R26, MRPS2, PIERCE1, PAEP, CAMSAP1, UBAC1, NACC2, LINC02846, QSOX2,
GPSM1, INPP5E, AGPAT2, DIPK1B, LCN10, TMEM141, ENSG00000272896, ENSG00000273066, ENSG00000272679, RABL6, TRAF2, MIR4479, FBXW5, C8G, LCNL1, ENSG00000148362, ABCA2, LINC02908, FUT7, NPDC1, ENTPD2, SAPCD2, UAP1L1, MAN1B1, MAN1B1-DT,
DPP7, MIR3621, LRRC26, SSNA1, ANAPC2, RNF208, RNF224, TUBB4B, CIMIP2A, STPG3-AS1, BX255925.1, BX255925.4, NRARP, EXD3, NOXA1, NSMF, MT-CO1, MT-TW, MT-TA, MT-TN, MT-TC, MT-TY, AL672277.1, ENSG00000169084, ZBED1,
CD99, ARSL, PRKX, FAM9B, SHROOM2, WWC3, CLCN4, MSL3, ENSG00000282840, PRPS2, TLR7, ENSG00000233357, TCEANC, OFD1, TRAPPC2, GEMIN8, MOSPD2, FANCB, RPL35AP37, PIR, CTPS2, SYAP1, RBBP7, SCML2, CDKL5,
PPEF1, SH3KBP1, BCLAF3, PHEX, ACOT9, SAT1, SAT1-DT, LOC127933115, CXorf58, APOO, KLHL15, PDK3, POLA1, MAGEB1, DMD, H2AL3, RPGR, ENSG00000289570, LINC03099, RNU7-164P, ATP6AP2, DDX3X, CASK, FUNDC1, CHST7,
RP2, JADE3, NDUFB11, RBM10, USP11, ZNF41, ENSG00000196741, SYN1, ELK1, ZNF81, PORCN, PORCN-DT, RBM3, AC115618.1, SUV39H1, SLC35A2, PIM2, ENSG00000279155, OTUD5, WDR45, ENSG00000288053, ENSG00000289245, PLP2, AC232271.1, USP27X-DT,
USP27X, CLCN5, MIR188, ENSG00000225957, FAM156A, TSPYL2, KDM5C, FGD1, GNL3L, APEX2, VCF2, USP51, ENSG00000288739, SPIN2B, AL022157.1, ZXDB, SPIN4, LOC128031833, ZC3H12B, ZC4H2, LAS1L, ATXN7L3P1, ENSG00000226820, YIPF6, ENSG00000289038,
PJA1, NALF2, IL2RG, ENSG00000285171, ZMYM3, NONO, OGT, CXCR3, PIN4, RPS4X, CITED1, PHKA1, XIST, ENSG00000278039, JPX, ENSG00000274430, ENSG00000276784, RLIM, NEXMIF, PBDC1, MAGEE1, FGF16, ATRX, MAGT1, ITM2A,
RPS6KA6, APOOL, ZNF711, SATL1, SRPX2, TRMT2B, DRP2, TIMM8A, GLA, HNRNPH2, ZMAT1, ENSG00000223546, BEX3, FAM199X, PWWP3B, TBC1D8B, CLDN2, DNAAF6, NUP62CL, ENSG00000289923, MID2, PSMD10, ATG4A, COL4A5, COL4A6,
ACSL4, ENSG00000289365, TMEM164, RTL9, ALG13, ENSG00000213526, ENSG00000238066, KLHL13, DOCK11, IL13RA1, ZCCHC12, LINC01285, STEEP1, UBE2A, NKRF, ENSG00000289864, SOWAHD, RPL39, LOC107985694, ZBTB33, MCTS1, THOC2, MEMO1P4, XIAP, STAG2,
ENSG00000232412, SH2D1A, MTCO1P53, MTND4LP1, MTND4P24, ZDHHC9, BCORL1, ELF4, RAB33A, ZNF280C, STK26, MBNL3, HS6ST2, PHF6, PABIR2, MOSPD1, LINC02243, SMIM10, RTL8A, ZNF449, ZNF75D, INTS6L, INTS6L-AS1, HTATSF1, ENSG00000225400,
AL683813.1, LINC02931, LINC00632, AL031073.2, EOLA1, ENSG00000241489, EOLA1-DT, TMEM185A, MTM1, VMA21, AF274853.1, ZNF185, PNMA5, PNMA6F, ENSG00000260081, CCNQ, ABCD1, BCAP31, IDH3G, SSR4, L1CAM-AS1, ENSG00000284987, HCFC1-AS1, HCFC1, MECP2,
RPL10, DNASE1L1, FAM50A, PLXNA3, UBL4A, SLC10A3, FAM3A, DKC1, MPP1, EEF1A1P31, FUNDC2, ENSG00000288258, BRCC3, MTCP1, ENSG00000224978, VBP1, RAB39B, SPRY3, TMLHE, ZFY, PRKY, ENSG00000236690, ENSG00000188399

Transcription factor: NFKB1 (nuclear factor kappa B subunit 1)
